Set: regulation of postsynaptic membrane potential
Species: Homo sapiens
Database: Harmonizome dataset GO Biological Process Annotations 2015
Description: Any process that modulates the establishment or extent of the postsynaptic membrane potential, which is generated by changes in the membrane potential of the post synaptic neuron that receives information at a synapse. The presynaptic neuron releases neurotransmitters into the synaptic cleft which bind to receptors on the postsynaptic neuron. After being bound by the neurotransmitters, these receptors can open or close an ion channel, allowing ions to enter or leave the cell and therefore altering the membrane potential of the postsynaptic neuron. (Gene Ontology, GO_0060078)
Link: http://amigo.geneontology.org/amigo/term/GO:0060078
Set type: biological process

Genes (57):
- ADCYAP1 (adenylate cyclase activating polypeptide 1)
- ADORA1 (adenosine A1 receptor)
- ADRB1 (adrenoceptor beta 1)
- ATXN1 (ataxin 1)
- BDNF (brain derived neurotrophic factor)
- CDK5 (cyclin dependent kinase 5)
- CELF4 (CUGBP Elav-like family member 4)
- CHRNA3 (cholinergic receptor nicotinic alpha 3 subunit)
- CHRNA4 (cholinergic receptor nicotinic alpha 4 subunit)
- CUX2 (cut like homeobox 2)
- DLG4 (discs large MAGUK scaffold protein 4)
- DRD4 (dopamine receptor D4)
- GHRL (ghrelin and obestatin prepropeptide)
- GLRA1 (glycine receptor alpha 1)
- GRID2 (glutamate ionotropic receptor delta type subunit 2)
- GRIK1 (glutamate ionotropic receptor kainate type subunit 1)
- GRIK2 (glutamate ionotropic receptor kainate type subunit 2)
- GRIK5 (glutamate ionotropic receptor kainate type subunit 5)
- GRIN1 (glutamate ionotropic receptor NMDA type subunit 1)
- GRIN2A (glutamate ionotropic receptor NMDA type subunit 2A)
- GRIN2B (glutamate ionotropic receptor NMDA type subunit 2B)
- GRIN2C (glutamate ionotropic receptor NMDA type subunit 2C)
- HCRT (hypocretin neuropeptide precursor)
- IGSF9B (immunoglobulin superfamily member 9B)
- LRRK2 (leucine rich repeat kinase 2)
- MAPK8IP2 (mitogen-activated protein kinase 8 interacting protein 2)
- MECP2 (methyl-CpG binding protein 2)
- MEF2C (myocyte enhancer factor 2C)
- MTMR2 (myotubularin related protein 2)
- NETO1 (neuropilin and tolloid like 1)
- NLGN1 (neuroligin 1)
- NLGN2 (neuroligin 2)
- NLGN3 (neuroligin 3)
- NLGN4X (neuroligin 4 X-linked)
- NPFF (neuropeptide FF-amide peptide precursor)
- NPY2R (neuropeptide Y receptor Y2)
- NRXN1 (neurexin 1)
- OPRM1 (opioid receptor mu 1)
- P2RX4 (purinergic receptor P2X 4)
- PPP3CA (protein phosphatase 3 catalytic subunit alpha)
- PRKCZ (protein kinase C zeta)
- PTEN (phosphatase and tensin homolog)
- PTK2B (protein tyrosine kinase 2 beta)
- RAB3GAP1 (RAB3 GTPase activating protein catalytic subunit 1)
- RELN (reelin)
- RIMS1 (regulating synaptic membrane exocytosis 1)
- RIMS2 (regulating synaptic membrane exocytosis 2)
- S1PR2 (sphingosine-1-phosphate receptor 2)
- SEZ6 (seizure related 6 homolog)
- SHANK1 (SH3 and multiple ankyrin repeat domains 1)
- SHANK3 (SH3 and multiple ankyrin repeat domains 3)
- SLC17A7 (solute carrier family 17 member 7)
- SLC29A1 (solute carrier family 29 member 1 (Augustine blood group))
- SNCA (synuclein alpha)
- STX1A (syntaxin 1A)
- STX1B (syntaxin 1B)
- UNC13B (unc-13 homolog B)
